Sec61 translocon complex
Bos taurus, Gene Ontology annotations

A translocon complex that contains a core heterotrimer of conserved alpha, beta and gamma subunits, and may contain additional proteins (translocon-associated proteins or TRAPs); in budding yeast the core proteins are Sec61p, Sbh1p, and Sss1p. The Sec61 translocon complex functions in cotranslational and posttranslational translocation events.

Identifier: GO:0005784
Parent terms: is a translocon complex
Aspect: cellular component
Evidence codes: IBA biological aspect of ancestor; IEA electronic annotation

Genes annotated directly (4):
- ARL6IP1 (ADP ribosylation factor like GTPase 6 interacting protein 1): part of, IEA
- SEC61A1 (SEC61 translocon subunit alpha 1): part of, IBA
- SEC61A2 (SEC61 translocon subunit alpha 2): part of, IBA
- SEC61B (SEC61 translocon subunit beta): part of, IEA
